Organism: Homo sapiens
Source: ChEA3 tissue library, lymphatic
Content: genes co-expressed with the factor in samples of this tissue

Co-expressed genes (300):
SLC35A4, SF3B4, APEX2, DPM2, LASP1, CHMP1A, TAGLN2, ZNF668, MYD88, ARSA, GYS1, PI4KB, SLC35B2, TYK2, ALG3, ALDOA, DPH2, ACTB, CDPF1, LYPLA2, TBL3, PPP1CA, GRWD1, POLE3, BAK1,
PSKH1, ATP6AP1, THAP8, PPIA, CFL1, ACOT4, SUPT5H, COPZ1, GTF3C5, TUBG1, TMED9, WDR18, ARF1, RPA2, ATG13, IFI35, FBXW9, MVB12A, TADA3, TTC31, SNRPB, PGAM1, MCRS1, PIGS, RNPS1,
NDUFS8, NUDT5, THEM5, RAC2, ATP5F1B, CIAO1, PUF60, FTSJ1, FAM32A, IKBKG, REEP4, SAMD10, MPG, CYB561D2, STXBP2, GBA1, EDC3, TMEM222, NRM, DPP3, ISOC1, USP21, CLIC1, USB1, RFC2,
GALE, MPV17, ZBTB9, DCAF11, LRRC14, DRG2, STRAP, DDX49, LIN37, ACOT8, POP7, SARS2, HROB, GPI, IDH3G, PSMD13, ATG4B, COX10, ARAF, NUP62, ATIC, BABAM1, PDZD11, PIM2, NSDHL,
ALG12, PSME2, CYREN, UBB, CARD9, SHMT2, TBCB, RRP9, PIGO, PSMC5, TIMM23, POLR2E, B9D2, SMUG1, TFE3, YIF1B, ASF1B, M6PR, BCKDK, LMAN2L, CCDC97, ITPA, EIF3C, ERAL1, DHPS,
OSM, SLC16A3, TPI1, IKBKE, TOR1A, PTPA, GGT1, B4GALT3, PFN1, LBHD1, RABGGTA, CDK5, CS, SRPRA, SLC25A35, RAE1, WRAP73, MAD2L1BP, CDCA5, KCNAB2, ELOF1, MRTFA, CTU2, PSMB10, CDIP1,
RIBC2, PPCDC, SMPD4, APTX, HCFC1, BACC1, RPAP1, ZC3H3, NCKIPSD, ECE2, FARSA, RNF4, AGPAT1, NELFE, MINPP1, NOC4L, COMMD5, WWP2, PAQR6, BTF3L4P2, RTEL1, UCP2, LZTS1, PPP1R11, GPAA1,
UBE2L6, NUDT16L1, CKLF-CMTM1, ABCF2, PKMYT1, RNASEK, DNASE2, RAF1, CSTF2, NCBP2AS2, IL32, IRF9, ZNF691, VCF1, SELPLG, PIAS3, CD164, CD300C, CNPPD1, RBCK1, BRME1, CASP9, RP11-12M9.4, ERCC3, METTL13,
SEC24C, MVP, FIBP, TGOLN2, RBM10, MIF, SPCS2P4, ADPRS, TIMM17B, FEN1, NCR3, ATF6B, TINF2, GEMIN7, POGLUT2, RBM14, GPR108, MFNG, MRPL28, MBOAT7, PTPN7, YWHAQ, UNC119, MRM1, ARMC7,
ACAA2, PSMA1, MRPS7, RPA1, MDH2, IMMT, KIF22, JAGN1, RORC, NOD2, RP11-529K1.3, MRPL12, AC006033.22, GSS, GPR68, ABT1, BCS1L, ELP5, ECH1, TRIM26, GAPDH, MYO1G, TMEM177, TEDC2, PMS2P5,
HPS1, DHX16, B3GAT3, TOMM40L, ENO1, MYL12A, CIAPIN1, PGAP2, POLD2, GNG5, SLC66A1, WDR83OS, PPP2R5D, IST1, EIPR1, LINGO4, MLF2, TRIM62, TOMM20P2, STAMBPL1, RABIF, TMEM230, DDX28, PCIF1, CHTF8,
CATSPER1, MED29, CDK2AP2, CHCHD2, FLAD1, EEFSEC, TAPBP, AK2, RIC8A, PSMB1, MVD, PYGO2, TAP1, ACTBP1, APOO, SLC25A20, ASCC2, GPS1, ID2, TUBB4B, MARS2, PSMF1, LMAN2, PSMA5, PRSS30P

Transcription factor: ELK1 (ETS transcription factor ELK1)
